Organism: Drosophila melanogaster
Source: FlyEnrichr library GO Biological Process GeneRIF
Set type: genes linked to the term through PubMed papers that mention both

Genes (11):
- 45882
- Arp1 (Actin-related protein 1)
- cnn (centrosomin)
- grk (gurken)
- Khc (Kinesin heavy chain)
- Klp10A (Kinesin-like protein at 10A)
- kuk (kugelkern)
- osk (oskar)
- Pat1 (Protein interacting with APP tail-1)
- Plp (Pericentrin-like protein)
- sqd (squid)

Gene set: microtubule anchoring (GO:0034453)
